Transcription factor: ZNF423 (zinc finger protein 423)
Species: Homo sapiens
Database: ChEA3 tissue library, retina
Content: genes co-expressed with the factor in samples of this tissue

Co-expressed genes (300):
ABAT, ZNF521, KCNQ2, SBK1, CDH20, SHD, ELAVL3, PRRT2, RAX, SORCS2, SEMA6A, MAP6, ZDHHC8BP, FXYD6, SETBP1, ISLR2, ASTN1, CADM3, CRABP1, MYT1, IGLON5, ZKSCAN2, ZSWIM5, FBN3, SRGAP3,
ARHGAP33, PTPRO, CELF5, CUX2, DPYSL5, RIMS3, CASTOR3P, CD200, CELF3, CRMP1, STMN4, NECAB2, CDK5R1, FYN, PREX1, SIX6, ZCCHC12, MAPT, NOVA2, GDAP1L1, SEZ6L, ATL1, GABBR1, CACNG4, CACNG5,
PLEKHA6, FNDC5, ZNF821, PTCH1, ARK2C, JAKMIP2, PAK5, CTNND2, CBLN2, DLL4, ASXL3, PSD2, RTN1, LRRN3, CECR2, SEPTIN6, RND2, BARHL2, GABBR2, ADAM11, MCF2L, SHF, ACTL6B, FSTL4, LYSMD4,
SOX3, VSX2, ADAMTS18, ADARB1, MEIS3, CPXM1, MAPK10, TOX3, ZIC2, TBX2, TMEM121B, PARP6, CACNA2D2, SHISA7, TRH, ATCAY, VSTM2B, KCTD15, TAGLN3, OTUD7A, MSI1, MUM1, CELF4, SAMD14, MATCAP1,
BMERB1, NLGN3, PAK3, INPP5F, TTYH1, JPH4, NCAM1, PLPPR3, MPO, RASSF4, NLGN4X, SH2D7, SSBP3, EFS, MVB12B, MYO15B, SLC4A8, FAM131B, YPEL1, TMEM178A, ZNF532, NCAN, DCLK1, KIF5C, SMPD3,
IGF1R, SYT7, DIPK1C, PIP4K2B, PLCH1, KAT6B, DCLK2, TMEM35A, KIAA1549, CDH7, DSCAM, SOX2, ZNF608, MGAT3, RNF144A, CPLX2, FOXN4, CNTNAP4, ADGRA1, CCDC188, NES, NSG1, RHBDL3, IQCN, FEZF2,
OLFM1, NEXMIF, GPR173, REEP1, DACH1, KLHL14, SLC37A1, MLLT11, TMTC2, DNMT3B, ARHGEF7, NRCAM, NSG2, TMEM151B, PCDH11X, TUBA1A, KLHDC8A, PCDH19, POGZ, DNAAF9, HUNK, MAST1, TMSB15A, HMGN2P15, BSN,
RAB11FIP4, VSTM2L, GRIA1, ONECUT1, RP3-403A15.5, GNG2, PDZD4, RGS12, SORCS1, MSI2, PNMA3, TMTC4, TEKT1, HRC, DLG2, PAX6, TLE6, NALF2, INA, RP11-96L14.8, POU2F2, SEPTIN3, LGI4, KIDINS220, DNAJB5,
LUC7L, BRSK2, PHLPP1, SLC7A3, ZHX2, GRIA2, KMT5B, DACH2, NOVA1, CLEC18B, MAPRE2, ADD2, HECTD4, GALNT8, STMN2, OLIG2, MAGEE2, UNC5C, NR2E1, KCNAB3, CHRNA4, GABRA3, C3orf70, NKAIN1, DTX4,
BCL7A, SCRT2, UNC13A, PJA1, EML1, TMOD2, MAPK8, SNN, ZNF135, SLC35F1, GRM3, TOX, GOLGA2P7, ATAT1, FAM219B, ZNF512, MEX3A, FGFBP3, SCUBE3, TUBB2B, PKIA, RCOR2, LMBR1L, RALGPS1, PEG3,
ANKS1A, CACNB1, PTPRD, FAM168A, IP6K2, TP53I11, ZIC3, VANGL2, EPB41, GDPD2, HCN3, CLEC4G, THSD7A, USP43, LRRC49, NKD1, C14orf132, RBFOX1, EPHB1, TCEAL7, PCDH8, HCN4, DNAI2, ARMCX4, FGF9,
BCL9, CEP41, GABPB1, NNAT, CTCF, ADGRL2, LPAR2, GDI1, SYT11, ST8SIA2, CERK, LINGO1, STOX2, PIAS1, PCYT1B, RNF38, ONECUT2, HCRT, RNF112, ULK2, RGS8, CBFA2T3, SH3BGRL2, ATP9A, KIAA0408
